Organism: Sus scrofa
Source: Gene Ontology annotations
Aspect: biological process
Further genes annotated only to more specific terms: 1012
Evidence codes: IBA biological aspect of ancestor; IEA electronic annotation

Genes annotated directly: involved in, IBA (10):
- A0A4X1U5U3
- AXIN1 (axin 1)
- AXIN2 (axin 2)
- IRX1 (iroquois homeobox 1)
- IRX2 (iroquois homeobox 2)
- IRX3 (iroquois homeobox 3)
- IRX4 (iroquois homeobox 4)
- IRX5 (iroquois homeobox 5)
- IRX6 (iroquois homeobox 6)
- MKX (mohawk homeobox)

Genes annotated directly: involved in, IEA (11):
- INHBA (inhibin subunit beta A)
- YES1 (YES proto-oncogene 1, Src family tyrosine kinase)
- IL21 (interleukin 21)
- SMC2 (structural maintenance of chromosomes 2)
- DLL4 (delta like canonical Notch ligand 4)
- MECP2 (methyl-CpG binding protein 2)
- SMC4 (structural maintenance of chromosomes 4)
- SHH (sonic hedgehog signaling molecule)
- MET (MET proto-oncogene, receptor tyrosine kinase)
- TREM2 (triggering receptor expressed on myeloid cells 2)
- MEGF10 (multiple EGF like domains 10)

GO term: cell development
The cellular developmental process in which a specific cell progresses from an immature to a mature state. Cell development start once cell commitment has taken place.
Identifier: GO:0048468
Parent terms: is a anatomical structure development; is a cellular developmental process; part of cell differentiation
Child terms with annotated genes: chondrocyte development (4); epithelial cell development (61); osteoblast development (3); corneocyte development (2); germ cell development (170); programmed cell death involved in cell development (1); mesenchymal cell development (5); glial cell development (47); hemopoiesis (278); eosinophil differentiation (2); cell maturation (70); developmental cell growth (38); myoblast development (2); neuron development (411); stem cell development (31); muscle cell development (84); cardiac cell development (24); chorionic trophoblast cell development (1); establishment of blood-brain barrier (4); pigment cell development (1); renal interstitial fibroblast development (2); mesangial cell development (2); bone cell development (1)
